GO term: hemostasis
Species: Macaca mulatta
Database: Gene Ontology annotations
Description: The stopping of bleeding (loss of body fluid) or the arrest of the circulation to an organ or part.
Identifier: GO:0007599
Parent terms: is a regulation of body fluid levels
Child terms with annotated genes: blood coagulation (90)
Aspect: biological process
Evidence codes: IEA electronic annotation

Genes annotated directly (1):
- VWF (von Willebrand factor): involved in, IEA

Further genes annotated to more specific terms (89):
ADRA2A, ADRA2B, ADRA2C, ANGPT1, ANGPT2, ANGPT4, ANGPTL1, ANGPTL2, ANGPTL3, ANGPTL4, ANGPTL6, ANGPTL7, ANO6, APOH, AXL, BEND7, BLOC1S3, BLOC1S4, CD40LG, CTSG, DGKA, DGKB, DGKD, DGKE, DGKG,
DGKH, DGKI, DGKK, DGKQ, DGKZ, F10, F11, F12, F13A1, F13B, F2, F2R, F2RL1, F2RL2, F2RL3, F3, F5, F7, F8, F9, FBLN1, FERMT3, FGA, FGB, FGG,
FGL1, FN1, GATA1, GP1BA, GP1BB, GP5, GP9, HGFAC, HRG, ITGB3, ITPR3, LOC694289, MMRN1, MPIG6B, P2RY1, P2RY12, PDGFRA, PEAR1, PF4, PPIA, PROC, PROZ, RAP2B, RASA3, SERPINA10,
SERPIND1, SLC6A4, STXBP1, STXBP3, THBD, THBS1, TREML1, TUBB1, TYRO3, UBASH3B, VAV1, VAV2, VAV3, VKORC1
